Ainhum
Homo sapiens, Enrichr library Rare Diseases AutoRIF Gene Lists

Set type: genes associated with a disease
Resource: https://amp.pharm.mssm.edu/geneshot/

Genes (14):
MAL, ITCH, GJB6, PALM, GML, GJB3, LORICRIN, MARS1, GJB4, LEPR, GJB2, GJA1, SRI, SLURP1
